Organism: Gallus gallus
Source: Gene Ontology annotations
Aspect: biological process
Evidence codes: IEA electronic annotation

Genes annotated directly (3):
- RRM2 (ribonucleotide reductase regulatory subunit M2): involved in, IEA
- RRM1 (ribonucleotide reductase catalytic subunit M1): involved in, IEA
- RRM2B (ribonucleotide reductase regulatory TP53 inducible subunit M2B): involved in, IEA

Further genes annotated to more specific terms (42):
A0A8V0XQY2, A0A8V1ACL2, ADPGK, AK1, AK2, AK3, AK4, AK9, ALDOA, ALDOB, ALDOC, BPGM, CAD, CMPK1, ENO1, ENO2, ENO3, ENO4, ENTPD3, ENTPD4, ENTPD5, ENTPD6, ENTPD7, ENTPD8, GAPDH,
GCK, GPI, HK1, HK2, HK3, HKDC1, NT5E, NUDT5, PFKFB2, PFKL, PFKM, PFKP, PGAM1, PGK2, PKLR, TPI1, UMPS

GO term: ribonucleoside diphosphate metabolic process
The chemical reactions and pathways involving a ribonucleoside diphosphate, a compound consisting of a nucleobase linked to a ribose sugar esterified with diphosphate on the sugar.
Identifier: GO:0009185
Synonyms: ribonucleoside diphosphate metabolism
Parent terms: is a nucleoside diphosphate metabolic process
Child terms with annotated genes: purine ribonucleoside diphosphate metabolic process (31); ribonucleoside diphosphate biosynthetic process (9); ribonucleoside diphosphate catabolic process (33); pyrimidine ribonucleoside diphosphate metabolic process (9)
